Organism: Drosophila melanogaster
Source: FlyEnrichr library GO Biological Process GeneRIF Predicted zscore
Set type: genes predicted for the term from their co-expression with genes already linked to it

Genes (28):
- Ada3 (transcriptional Adaptor 3)
- Apc2 (Adenomatous polyposis coli 2)
- Bub3 (Bub3)
- Caf1-55 (Chromatin assembly factor 1, p55 subunit)
- Cap-D2 (CAP-D2 condensin subunit)
- Cbp80 (cap binding protein 80)
- Cdc6 (Cell division cycle 6)
- Cep135 (Centrosomal protein 135kDa)
- Chro (Chromator)
- CtBP (C-terminal Binding Protein)
- egg (eggless)
- gammaTub23C (gamma-Tubulin at 23C)
- HDAC1 (Histone deacetylase 1)
- Hel25E (Helicase at 25E)
- His2Av (Histone H2A variant)
- hpo (hippo)
- MRG15 (MORF-related gene 15)
- pea (peanuts)
- pnut (peanut)
- Prp40 (pre-mRNA processing factor 40)
- pzg (putzig)
- rump (rumpelstiltskin)
- Snr1 (Snf5-related 1)
- Su(var)205 (Suppressor of variegation 205)
- Su(var)3-9 (Suppressor of variegation 3-9)
- Uba2 (Ubiquitin-like activating enzyme 2)
- Utx (Utx histone demethylase)
- wls (wntless)

Gene list: positive regulation of mitotic nuclear division (GO:0045840)
